Organism: Homo sapiens
Source: DGIdb

Targets (9):
- CYP3A4 (cytochrome P450 family 3 subfamily A member 4): DTC, PharmGKB
- TACR1 (tachykinin receptor 1): TTD
- CYP2C9 (cytochrome P450 family 2 subfamily C member 9): DTC
- CYP2B6 (cytochrome P450 family 2 subfamily B member 6): PharmGKB
- CYP2D6 (cytochrome P450 family 2 subfamily D member 6 (gene/pseudogene)): DTC
- SLC22A1 (solute carrier family 22 member 1): PharmGKB
- CYP2C19 (cytochrome P450 family 2 subfamily C member 19): DTC
- MAOA (monoamine oxidase A): inhibitor; DTC, GuideToPharmacology
- MAOB (monoamine oxidase B): inhibitor; ChEMBL, DTC, GuideToPharmacology, TEND, TdgClinicalTrial

Compound: SELEGILINE
